# MP:0001219 thick epidermis

Organism: Mus musculus
Source: Enrichr library MGI Mammalian Phenotype 2017
Set type: genes associated with a phenotype

Genes (63):
Gjb3, Ripk4, Tmpo, Cisd2, Dsc1, Grhl3, CDK11A, Sfn, Aox4, Lrig1, Scd1, Syne2, Cst6, Lmna, Ppard, Pbk, Elovl3, Col7a1, Sp6, Kdf1, Egfr, Ppp1r13l, Dsg4, Dgat1, Chuk,
Slurp1, Zdhhc21, Shh, Irf2, Hbegf, Flg, Cers4, Hr, Uros, Ikbkg, C8ORF44-SGK3, Gtf2ird1, Sgpp1, Hoxa13, Krt2, Ncoa6, Mapk9, St14, Slc27a4, Col17a1, Gsdma3, Irf6, Zdhhc13, Blmh, Tnfaip3,
Relb, Krt9, Fgfr2, Dsg3, Rassf9, Rhbdf2, Socs1, Brd4, Pkp3, Fst, Ctse, Cldn1, Sharpin
